Organism: Homo sapiens
Source: miEAA, miRWalk GO mature

microRNAs (37):
hsa-miR-26a-5p, hsa-miR-193b-3p, hsa-miR-155-5p, hsa-miR-148b-3p, hsa-miR-18a-3p, hsa-miR-484, hsa-miR-25-3p, hsa-miR-1296-5p, hsa-miR-182-5p, hsa-miR-615-3p, hsa-miR-423-3p, hsa-miR-124-3p, hsa-miR-26b-5p, hsa-miR-30c-5p, hsa-miR-195-5p, hsa-miR-130b-3p, hsa-miR-1301-3p, hsa-miR-16-5p, hsa-miR-93-5p, hsa-miR-454-3p, hsa-miR-331-3p, hsa-miR-215-5p, hsa-miR-138-5p, hsa-miR-3157-5p, hsa-miR-7-5p,
hsa-let-7a-5p, hsa-miR-335-5p, hsa-miR-708-5p, hsa-miR-589-3p, hsa-miR-125b-5p, hsa-let-7e-5p, hsa-miR-9-5p, hsa-miR-375-3p, hsa-miR-34a-5p, hsa-miR-1-3p, hsa-miR-769-3p, hsa-miR-192-5p

microRNA set: GO0030506 ankyrin binding
